GO term: xylulose metabolic process
Species: Sus scrofa
Database: Gene Ontology annotations
Description: The chemical reactions and pathways involving xylulose, the ketopentose threo-2-pentulose.
Identifier: GO:0005997
Synonyms: xylulose metabolism
Parent terms: is a pentose metabolic process
Aspect: biological process
Evidence codes: IBA biological aspect of ancestor; IEA electronic annotation

Genes annotated directly (3):
- CBR2 (carbonyl reductase 2): involved in, IBA
- DCXR (dicarbonyl and L-xylulose reductase): involved in, IBA; IEA
- XYLB (xylulokinase): involved in, IBA; IEA
